mmu-miR-31
Mus musculus, miRecords validated targets

Validated targets (5):
- Pdgfb (platelet derived growth factor subunit B): PMID 18500251
- Ppp2r2a (protein phosphatase 2, regulatory subunit B, alpha): PMID 20237410
- Hif1a (hypoxia inducible factor 1, alpha subunit): PMID 18500251
- Lats2 (large tumor suppressor 2): PMID 20237410
- Cdkn2a (cyclin dependent kinase inhibitor 2A): PMID 20081371
